Organism: Homo sapiens
Source: DSigDB
Evidence: ChEMBL activity

Targets (1):
- RECQL (RecQ like helicase): Potency 31622.8 nM

Compound: pepstatin
